Organism: Homo sapiens
Source: miEAA, miRBase Chromosomes precursor

microRNAs (76):
- hsa-mir-146a
- hsa-mir-874
- hsa-mir-584
- hsa-mir-3661
- hsa-mir-4277
- hsa-mir-4638
- hsa-mir-12130
- hsa-mir-585
- hsa-mir-1229
- hsa-mir-887
- hsa-mir-378h
- hsa-mir-4633
- hsa-mir-3660
- hsa-mir-579
- hsa-mir-5003
- hsa-mir-378a
- hsa-mir-4803
- hsa-mir-2277
- hsa-mir-5197
- hsa-mir-548ae-2
- hsa-mir-581
- hsa-mir-4280
- hsa-mir-5692c-1
- hsa-mir-4281
- hsa-mir-3142
- hsa-mir-6131
- hsa-mir-548f-3
- hsa-mir-4458
- hsa-mir-5687
- hsa-mir-582
- hsa-mir-4804
- hsa-mir-6831
- hsa-mir-10522
- hsa-mir-103b-1
- hsa-mir-3650
- hsa-mir-12125
- hsa-mir-1303
- hsa-mir-5706
- hsa-mir-4279
- hsa-mir-8089
- hsa-mir-340
- hsa-mir-8056
- hsa-mir-3912
- hsa-mir-4634
- hsa-mir-4637
- hsa-mir-10397
- hsa-mir-378e
- hsa-mir-1244-2
- hsa-mir-1289-2
- hsa-mir-449c
- hsa-mir-548p
- hsa-mir-3977
- hsa-mir-4457
- hsa-mir-449a
- hsa-mir-3141
- hsa-mir-1271
- hsa-mir-4636
- hsa-mir-4635
- hsa-mir-6499
- hsa-mir-4460
- hsa-mir-103a-1
- hsa-mir-583
- hsa-mir-143
- hsa-mir-6830
- hsa-mir-12118
- hsa-mir-3655
- hsa-mir-218-2
- hsa-mir-9-2
- hsa-mir-1294
- hsa-mir-145
- hsa-mir-10523
- hsa-mir-6075
- hsa-mir-580
- hsa-mir-449b
- hsa-mir-3936
- hsa-mir-4278

microRNA set: Chromosome 5
